Organism: Macaca mulatta
Source: Gene Ontology annotations
Aspect: biological process
Evidence codes: IEA electronic annotation

Genes annotated directly (3):
- APC (APC regulator of WNT signaling pathway): involved in, IEA
- CDKN2D (cyclin dependent kinase inhibitor 2D): involved in, IEA
- SUSD2 (sushi domain containing 2): involved in, IEA

Further genes annotated to more specific terms (32):
ACVR1, CDKN1B, WAC, RFWD3, SDE2, KANK2, CDK2AP2, INHBA, DLG1, RB1, CCND1, RBL2, TFDP3, DCUN1D3, PRKDC, CDC73, GPNMB, KLF4, TP53, RBL1, E2F7, DACT1, CDKN1C, BRD7, CRLF3,
RPA2, RPS27L, LOC709988, FHL1, PLK3, FBXO31, ZNF655

GO term: negative regulation of cell cycle G1/S phase transition
Any signaling pathway that decreases or inhibits the activity of a cell cycle cyclin-dependent protein kinase to modulate the switch from G1 phase to S phase of the cell cycle.
Identifier: GO:1902807
Synonyms: down regulation of cell cycle G1/S phase transition; down-regulation of cell cycle G1/S phase transition; downregulation of cell cycle G1/S phase transition
Parent terms: is a negative regulation of cell cycle phase transition; is a regulation of cell cycle G1/S phase transition
Regulates: negatively regulates cell cycle G1/S phase transition
Child terms with annotated genes: negative regulation of G1/S transition of mitotic cell cycle (34)
